cell fate specification variant WBPhenotype:0000216
Caenorhabditis elegans, WormEnrichr library Phenotypes WormBase 2018

Set type: genes associated with a phenotype

Genes (40):
- adm-4 (Disintegrin and metalloproteinase domain-containing protein 17 homolog)
- apx-1 (Anterior pharynx in excess protein 1;Delta-like protein;EGF-like domain-containing protein)
- arf-1 (ADP-ribosylation factor 1-like 2)
- arf-6 (ADP-ribosylation factor 6)
- bar-1 (Beta-catenin/armadillo-related protein 1)
- can-1
- ced-3 (Cell death protein 3 subunit p17)
- ced-4 (Cell death protein 4)
- chaf-1 (Chromatin assembly factor 1 subunit A dimerization domain-containing protein)
- cnt-2 (Arf-GAP with ANK repeat and PH domain-containing protein cnt-2)
- egl-43 (Zinc finger protein egl-43)
- fozi-1 (Formin-homology and zinc finger domains protein 1)
- glp-1 (glp-1/Notch intracellular domain)
- hlh-2 (Helix-loop-helix protein hlh-2)
- K01B6.4 (Phage protein)
- let-363 (Target of rapamycin homolog)
- lin-12 (lin-12/Notch intracellular domain)
- lin-39 (Homeobox protein lin-39)
- lin-41 (Protein lin-41)
- lin-53 (putative histone-binding protein lin-53)
- lit-1 (Serine/threonine kinase NLK)
- lsy-12 (Histone acetyltransferase lsy-12)
- lsy-2 (Zinc finger protein lsy-2)
- mig-5 (Segment polarity protein dishevelled homolog mig-5)
- nhr-25 (Nuclear hormone receptor family member nhr-25)
- pie-1 (Pharynx and intestine in excess protein 1)
- pop-1 (Protein pop-1)
- rba-1 (putative histone-binding protein rba-1)
- rheb-1 (GTP-binding protein Rheb homolog 1)
- scc-2 (Nipped-B-like protein scc-2)
- skn-1 (BZIP domain-containing protein;Protein skinhead-1)
- sop-2 (Polycomb protein sop-2;SAM domain-containing protein)
- sor-3 (Sop-2-related protein 3)
- sptl-1 (Serine palmitoyltransferase 1)
- sys-1 (Beta-catenin homolog sys-1)
- vab-19 (ANK_REP_REGION domain-containing protein)
- vab-3 (Paired box protein 6 homolog)
- vps-35 (Vacuolar protein sorting-associated protein 35)
- wrm-1 (Armadillo repeat-containing protein wrm-1)
- Y116A8C.9 (ABC2_membrane domain-containing protein;Transmembrane protein 185B)
